Phenotype: chemical compound accumulation: decreased (phosphatidic acid)
Species: Saccharomyces cerevisiae S288C
Database: Saccharomyces Genome Database phenotype annotations
Parent terms: is a chemical compound accumulation: decreased

Genes whose perturbation gives this phenotype (3):
- CQD1 (Cqd1p): null, classical genetics, significant reduction in the mitochondrial levels of phosphatidic acid PMID:37073556
- ICT1 (lysophosphatidic acid acyltransferase ICT1): null, classical genetics, hydrogen peroxide (4mM), decrease in the membrane content of phosphatidic acid relative to wt in cells treated with H2O2 to i PMID:35094287
- UPS1 (Ups1p): null, classical genetics, significant reduction in the mitochondrial levels of phosphatidic acid PMID:37073556
